# atrial fibrillation

Organism: Homo sapiens
Source: Harmonizome dataset GAD Gene-Disease Associations
Set type: disease
Association: gene-disease associations curated from genetic association studies
Measurement: genetic association by data aggregation from genome-wide association and other genetic association studies

A heart conduction disease that is characterized by uncoordinated electrical activity in the heart's upper chambers (the atria), which causes the heartbeat to become fast and irregular and has symptoms palpitations, weakness, fatigue, lightheadedness, dizziness, confusion, shortness of breath and chest pain. (Human Disease Ontology, DOID_0060224)

Genes (36):
- ACE (angiotensin I converting enzyme)
- ADRB1 (adrenoceptor beta 1)
- AGT (angiotensinogen)
- AGTR1 (angiotensin II receptor type 1)
- CD200 (CD200 molecule)
- CETP (cholesteryl ester transfer protein)
- CNTN5 (contactin 5)
- CRP (C-reactive protein)
- CYP11B2 (cytochrome P450 family 11 subfamily B member 2)
- CYP2C9 (cytochrome P450 family 2 subfamily C member 9)
- CYP2D6 (cytochrome P450 family 2 subfamily D member 6 (gene/pseudogene))
- ESR1 (estrogen receptor 1)
- F13A1 (coagulation factor XIII A chain)
- GJA5 (gap junction protein alpha 5)
- GNB3 (G protein subunit beta 3)
- HMCN1 (hemicentin 1)
- KCNA5 (potassium voltage-gated channel subfamily A member 5)
- KCNE1 (potassium voltage-gated channel subfamily E regulatory subunit 1)
- KCNE5 (potassium voltage-gated channel subfamily E regulatory subunit 5)
- KCNH2 (potassium voltage-gated channel subfamily H member 2)
- KCNJ5 (potassium inwardly rectifying channel subfamily J member 5)
- KCNN3 (potassium calcium-activated channel subfamily N member 3)
- LRRC63 (leucine rich repeat containing 63)
- MTHFR (methylenetetrahydrofolate reductase)
- NOS3 (nitric oxide synthase 3)
- NPPA (natriuretic peptide A)
- PITX2 (paired like homeodomain 2)
- RAD51B (RAD51 paralog B)
- RBFOX1 (RNA binding fox-1 homolog 1)
- SCN3B (sodium voltage-gated channel beta subunit 3)
- SPSB4 (splA/ryanodine receptor domain and SOCS box containing 4)
- TCF12 (transcription factor 12)
- USO1 (USO1 vesicle transport factor)
- VKORC1 (vitamin K epoxide reductase complex subunit 1)
- WDPCP (WD repeat containing planar cell polarity effector)
- ZFHX3 (zinc finger homeobox 3)
